Liver diseases alcoholic
Homo sapiens, miEAA, MNDR precursor

microRNAs (415):
hsa-let-7b, hsa-let-7c, hsa-let-7d, hsa-let-7e, hsa-let-7g, hsa-let-7i, hsa-mir-100, hsa-mir-106a, hsa-mir-106b, hsa-mir-107, hsa-mir-10a, hsa-mir-10b, hsa-mir-1179, hsa-mir-1180, hsa-mir-1181, hsa-mir-1183, hsa-mir-1202, hsa-mir-1207, hsa-mir-122, hsa-mir-1224, hsa-mir-1227, hsa-mir-1228, hsa-mir-1229, hsa-mir-1231, hsa-mir-1234,
hsa-mir-1236, hsa-mir-1245a, hsa-mir-1245b, hsa-mir-1246, hsa-mir-1247, hsa-mir-1249, hsa-mir-1256, hsa-mir-1258, hsa-mir-125a, hsa-mir-126, hsa-mir-1260a, hsa-mir-1266, hsa-mir-127, hsa-mir-1271, hsa-mir-1273c, hsa-mir-1275, hsa-mir-1286, hsa-mir-1287, hsa-mir-1290, hsa-mir-1293, hsa-mir-1296, hsa-mir-1297, hsa-mir-1299, hsa-mir-1301, hsa-mir-1303,
hsa-mir-1305, hsa-mir-130a, hsa-mir-130b, hsa-mir-132, hsa-mir-1322, hsa-mir-1323, hsa-mir-133b, hsa-mir-134, hsa-mir-135b, hsa-mir-136, hsa-mir-137, hsa-mir-139, hsa-mir-140, hsa-mir-141, hsa-mir-142, hsa-mir-143, hsa-mir-144, hsa-mir-145, hsa-mir-1469, hsa-mir-146a, hsa-mir-146b, hsa-mir-1471, hsa-mir-147a, hsa-mir-147b, hsa-mir-148a,
hsa-mir-148b, hsa-mir-149, hsa-mir-150, hsa-mir-151a, hsa-mir-151b, hsa-mir-152, hsa-mir-154, hsa-mir-155, hsa-mir-15a, hsa-mir-15b, hsa-mir-17, hsa-mir-181c, hsa-mir-181d, hsa-mir-182, hsa-mir-1827, hsa-mir-183, hsa-mir-184, hsa-mir-185, hsa-mir-186, hsa-mir-187, hsa-mir-188, hsa-mir-18a, hsa-mir-18b, hsa-mir-1909, hsa-mir-190a,
hsa-mir-190b, hsa-mir-191, hsa-mir-1915, hsa-mir-192, hsa-mir-193a, hsa-mir-193b, hsa-mir-195, hsa-mir-196b, hsa-mir-197, hsa-mir-198, hsa-mir-199b, hsa-mir-19a, hsa-mir-200a, hsa-mir-200b, hsa-mir-200c, hsa-mir-202, hsa-mir-204, hsa-mir-205, hsa-mir-206, hsa-mir-208a, hsa-mir-208b, hsa-mir-20a, hsa-mir-20b, hsa-mir-21, hsa-mir-210,
hsa-mir-211, hsa-mir-2110, hsa-mir-212, hsa-mir-214, hsa-mir-215, hsa-mir-216a, hsa-mir-216b, hsa-mir-217, hsa-mir-22, hsa-mir-221, hsa-mir-222, hsa-mir-223, hsa-mir-224, hsa-mir-2355, hsa-mir-23a, hsa-mir-23b, hsa-mir-25, hsa-mir-26b, hsa-mir-27a, hsa-mir-27b, hsa-mir-28, hsa-mir-2861, hsa-mir-296, hsa-mir-297, hsa-mir-298,
hsa-mir-299, hsa-mir-29a, hsa-mir-29c, hsa-mir-300, hsa-mir-301a, hsa-mir-301b, hsa-mir-302a, hsa-mir-302b, hsa-mir-302c, hsa-mir-302d, hsa-mir-302e, hsa-mir-302f, hsa-mir-30a, hsa-mir-30b, hsa-mir-30d, hsa-mir-30e, hsa-mir-31, hsa-mir-3148, hsa-mir-3151, hsa-mir-3163, hsa-mir-3186, hsa-mir-3196, hsa-mir-32, hsa-mir-320a, hsa-mir-320e,
hsa-mir-323a, hsa-mir-323b, hsa-mir-324, hsa-mir-325, hsa-mir-326, hsa-mir-328, hsa-mir-330, hsa-mir-331, hsa-mir-335, hsa-mir-337, hsa-mir-338, hsa-mir-339, hsa-mir-33a, hsa-mir-33b, hsa-mir-340, hsa-mir-342, hsa-mir-345, hsa-mir-346, hsa-mir-34a, hsa-mir-34b, hsa-mir-34c, hsa-mir-361, hsa-mir-362, hsa-mir-363, hsa-mir-365a,
hsa-mir-365b, hsa-mir-367, hsa-mir-369, hsa-mir-370, hsa-mir-371a, hsa-mir-372, hsa-mir-373, hsa-mir-374a, hsa-mir-374b, hsa-mir-375, hsa-mir-376b, hsa-mir-376c, hsa-mir-377, hsa-mir-378a, hsa-mir-378b, hsa-mir-378c, hsa-mir-378e, hsa-mir-378f, hsa-mir-378g, hsa-mir-378h, hsa-mir-378i, hsa-mir-379, hsa-mir-381, hsa-mir-382, hsa-mir-383,
hsa-mir-384, hsa-mir-3940, hsa-mir-409, hsa-mir-410, hsa-mir-411, hsa-mir-421, hsa-mir-422a, hsa-mir-423, hsa-mir-424, hsa-mir-425, hsa-mir-4257, hsa-mir-429, hsa-mir-4306, hsa-mir-431, hsa-mir-432, hsa-mir-433, hsa-mir-448, hsa-mir-449a, hsa-mir-449b, hsa-mir-449c, hsa-mir-450b, hsa-mir-451a, hsa-mir-451b, hsa-mir-452, hsa-mir-454,
hsa-mir-455, hsa-mir-483, hsa-mir-484, hsa-mir-485, hsa-mir-487a, hsa-mir-487b, hsa-mir-488, hsa-mir-489, hsa-mir-490, hsa-mir-491, hsa-mir-492, hsa-mir-493, hsa-mir-494, hsa-mir-495, hsa-mir-497, hsa-mir-498, hsa-mir-499a, hsa-mir-499b, hsa-mir-500a, hsa-mir-500b, hsa-mir-501, hsa-mir-502, hsa-mir-503, hsa-mir-504, hsa-mir-505,
hsa-mir-506, hsa-mir-507, hsa-mir-508, hsa-mir-510, hsa-mir-511, hsa-mir-513b, hsa-mir-513c, hsa-mir-517a, hsa-mir-517c, hsa-mir-518b, hsa-mir-518c, hsa-mir-518e, hsa-mir-518f, hsa-mir-519b, hsa-mir-519c, hsa-mir-519d, hsa-mir-519e, hsa-mir-520a, hsa-mir-520b, hsa-mir-520c, hsa-mir-520d, hsa-mir-520e, hsa-mir-520f, hsa-mir-520g, hsa-mir-520h,
hsa-mir-522, hsa-mir-523, hsa-mir-524, hsa-mir-525, hsa-mir-526b, hsa-mir-527, hsa-mir-532, hsa-mir-539, hsa-mir-542, hsa-mir-544a, hsa-mir-544b, hsa-mir-545, hsa-mir-548b, hsa-mir-548c, hsa-mir-551a, hsa-mir-552, hsa-mir-557, hsa-mir-561, hsa-mir-564, hsa-mir-567, hsa-mir-569, hsa-mir-570, hsa-mir-571, hsa-mir-572, hsa-mir-574,
hsa-mir-575, hsa-mir-577, hsa-mir-582, hsa-mir-583, hsa-mir-584, hsa-mir-589, hsa-mir-590, hsa-mir-591, hsa-mir-592, hsa-mir-593, hsa-mir-595, hsa-mir-596, hsa-mir-598, hsa-mir-599, hsa-mir-600, hsa-mir-601, hsa-mir-602, hsa-mir-603, hsa-mir-605, hsa-mir-608, hsa-mir-610, hsa-mir-611, hsa-mir-612, hsa-mir-614, hsa-mir-615,
hsa-mir-616, hsa-mir-617, hsa-mir-619, hsa-mir-621, hsa-mir-622, hsa-mir-624, hsa-mir-625, hsa-mir-627, hsa-mir-628, hsa-mir-629, hsa-mir-630, hsa-mir-632, hsa-mir-633, hsa-mir-635, hsa-mir-636, hsa-mir-637, hsa-mir-638, hsa-mir-640, hsa-mir-641, hsa-mir-642a, hsa-mir-642b, hsa-mir-646, hsa-mir-647, hsa-mir-648, hsa-mir-650,
hsa-mir-652, hsa-mir-654, hsa-mir-655, hsa-mir-657, hsa-mir-658, hsa-mir-659, hsa-mir-660, hsa-mir-661, hsa-mir-662, hsa-mir-663a, hsa-mir-663b, hsa-mir-668, hsa-mir-671, hsa-mir-675, hsa-mir-708, hsa-mir-711, hsa-mir-718, hsa-mir-744, hsa-mir-758, hsa-mir-760, hsa-mir-765, hsa-mir-766, hsa-mir-767, hsa-mir-769, hsa-mir-873,
hsa-mir-874, hsa-mir-885, hsa-mir-922, hsa-mir-92b, hsa-mir-93, hsa-mir-933, hsa-mir-935, hsa-mir-938, hsa-mir-942, hsa-mir-944, hsa-mir-95, hsa-mir-96, hsa-mir-98, hsa-mir-99a, hsa-mir-99b
